carboxylic acid transmembrane transport
Rattus norvegicus, Gene Ontology annotations

The process in which carboxylic acid is transported across a membrane.

Identifier: GO:1905039
Parent terms: is a carboxylic acid transport; is a transmembrane transport
Child terms with annotated genes: uronic acid transmembrane transport (1); UDP-glucuronate transmembrane transport (2); aspartate transmembrane transport (22); creatine transmembrane transport (4); L-ascorbic acid transmembrane transport (3); pantothenate transmembrane transport (1); proline transmembrane transport (10); tricarboxylic acid transmembrane transport (3); lactate transmembrane transport (9); aldonate transmembrane transport (1); D-alanine transmembrane transport (1); D-serine transmembrane transport (2); succinate transmembrane transport (6); malate transmembrane transport (3); phosphoenolpyruvate transmembrane transport (1); serine import across plasma membrane (3); folate transmembrane transport (4); serine import into mitochondrion (3); 5-aminolevulinic acid import across plasma membrane (1); pyruvate transmembrane transport (7); fatty acid transmembrane transport (15); oxaloacetate(2-) transmembrane transport (2); L-alpha-amino acid transmembrane transport (74); asparagine transmembrane transport (2); glycine import across plasma membrane (5); glycine import into mitochondrion (1); biotin import across plasma membrane (2); mitochondrial alpha-ketoglutarate transmembrane transport (1)
Aspect: biological process
Evidence codes: IBA biological aspect of ancestor; IEA electronic annotation; IMP mutant phenotype; ISO sequence orthology

Genes annotated directly (5):
- Abcb1a (ATP binding cassette subfamily B member 1A): involved in, ISO
- Abcc1 (ATP binding cassette subfamily C member 1): involved in, ISO
- Slc16a1 (solute carrier family 16 member 1): involved in, IMP (has target start location external side of plasma membrane; has target end location cytoplasmic side of plasma membrane; has input benzoic acid; occurs in brain microvascular endothelial cell) PMID:10714609
- Slc16a14 (solute carrier family 16, member 14): involved in, IBA
- Slc16a9 (solute carrier family 16, member 9): involved in, IBA

Genes annotated directly: involved in, IEA (12):
- Slc25a26 (solute carrier family 25 member 26)
- Slc32a1 (solute carrier family 32 member 1)
- Slc7a14 (solute carrier family 7, member 14)
- Slc38a10 (solute carrier family 38, member 10)
- Slc6a15 (solute carrier family 6 member 15)
- Slc38a7 (solute carrier family 38, member 7)
- Slc38a8 (solute carrier family 38, member 8)
- Slc36a4 (solute carrier family 36 member 4)
- Slc16a8 (solute carrier family 16 member 8)
- Slc26a7 (solute carrier family 26 member 7)
- Slc38a6 (solute carrier family 38, member 6)
- Slc38a11 (solute carrier family 38, member 11)

Further genes annotated to more specific terms (134):
- Slc25a21 (solute carrier family 25 member 21)
- Slc27a1 (solute carrier family 27 member 1)
- Slc1a6 (solute carrier family 1 member 6)
- Mpc2 (mitochondrial pyruvate carrier 2)
- Selenon (selenoprotein N)
- Slc38a9 (solute carrier family 38, member 9)
- Slc25a18 (solute carrier family 25 member 18)
- Slc7a10 (solute carrier family 7 member 10)
- Tmem44 (transmembrane protein 44)
- Slc25a45 (solute carrier family 25, member 45)
- Nat3 (N-acetyltransferase 3)
- LOC134486712 (platelet glycoprotein 4-like)
- Kcnj10 (potassium inwardly-rectifying channel, subfamily J, member 10)
- Slc7a15 (solute carrier family 7 (cationic amino acid transporter, y+ system), member 15)
- Abcd2 (ATP binding cassette subfamily D member 2)
- Lrp2 (LDL receptor related protein 2)
- Prkcd (protein kinase C, delta)
- Slc25a12 (solute carrier family 25 member 12)
- Slc7a3 (solute carrier family 7 member 3)
- Lrrc8c (leucine rich repeat containing 8 VRAC subunit C)
- Slc1a2 (solute carrier family 1 member 2)
- Psen1 (presenilin 1)
- Slc7a7 (solute carrier family 7 member 7)
- Acacb (acetyl-CoA carboxylase beta)
- Slc16a3 (solute carrier family 16 member 3)
- Slc38a1 (solute carrier family 38, member 1)
- Slc17a7 (solute carrier family 17 member 7)
- Mpc1l (mitochondrial pyruvate carrier 1-like)
- Slc17a5 (solute carrier family 17 member 5)
- Slc25a29 (solute carrier family 25 member 29)
- Slc43a2 (solute carrier family 43 member 2)
- Slc22a30 (solute carrier family 22 member 30)
- Slc11a1 (solute carrier family 11 member 1)
- Slc25a2 (solute carrier family 25 member 2)
- Slc16a7 (solute carrier family 16 member 7)
- Slc16a11 (solute carrier family 16, member 11)
- Slc36a2 (solute carrier family 36 member 2)
- Slc6a9 (solute carrier family 6 member 9)
- Abcd1 (ATP binding cassette subfamily D member 1)
- Slc36a1 (solute carrier family 36 member 1)
- Slc7a3l1 (solute carrier family 7 member 3 like 1)
- Slc66a1 (solute carrier family 66 member 1)
- Slc7a1 (solute carrier family 7 member 1)
- Tspo2 (translocator protein 2)
- Cpt1b (carnitine palmitoyltransferase 1B)
- Slc7a6 (solute carrier family 7 member 6)
- Slc2a1 (solute carrier family 2 member 1)
- Slc17a6 (solute carrier family 17 member 6)
- Slc6a20a (solute carrier family 6 member 20a)
- Slc17a8 (solute carrier family 17 member 8)
- Slc6a5 (solute carrier family 6 member 5)
- Slc35d2 (solute carrier family 35 member D2)
- Lrrc8b (leucine rich repeat containing 8 VRAC subunit B)
- Cln8 (CLN8, transmembrane ER and ERGIC protein)
- Slc6a7 (solute carrier family 6 member 7)
- Slc6a14 (solute carrier family 6 member 14)
- Slc46a1 (solute carrier family 46 member 1)
- Grm1 (glutamate metabotropic receptor 1)
- Cd36l1 (CD36 molecule like 1)
- Sfxn1 (sideroflexin 1)
- Cln3 (CLN3 lysosomal/endosomal transmembrane protein, battenin)
- Slc5a12 (solute carrier family 5 member 12)
- Slc1a4 (solute carrier family 1 member 4)
- Slc7a11 (solute carrier family 7 member 11)
- Slc5a8 (solute carrier family 5 member 8)
- Slc13a3 (solute carrier family 13 member 3)
- Emb (embigin)
- Ttyh2 (tweety family member 2)
- Grik1 (glutamate ionotropic receptor kainate type subunit 1)
- Slc3a1 (solute carrier family 3 member 1)
- Slc7a9 (solute carrier family 7 member 9)
- Slc16a12 (solute carrier family 16, member 12)
- Ttyh3 (tweety family member 3)
- Slc25a10 (solute carrier family 25 member 10)
- Slc13a5 (solute carrier family 13 member 5)
- Mfsd12 (major facilitator superfamily domain containing 12)
- Slc3a2 (solute carrier family 3 member 2)
- Ucp2 (uncoupling protein 2)
- Slc25a38 (solute carrier family 25, member 38)
- Slc1a3 (solute carrier family 1 member 3)
- Slc25a11 (solute carrier family 25 member 11)
- Slc22a2 (solute carrier family 22 member 2)
- Slc38a5 (solute carrier family 38, member 5)
- Ntsr1 (neurotensin receptor 1)
- Slc7a4 (solute carrier family 7, member 4)
- Ttyh1 (tweety family member 1)
- Slc35d1 (solute carrier family 35 member D1)
- Slc36a3 (solute carrier family 36, member 3)
- Lrrc8d (leucine rich repeat containing 8 VRAC subunit D)
- Slc6a20b (solute carrier family 6 member 20b)
- Slc25a13 (solute carrier family 25 member 13)
- Cpt2 (carnitine palmitoyltransferase 2)
- Slc38a4 (solute carrier family 38, member 4)
- Slc7a13 (solute carrier family 7 member 13)
- Cd36 (CD36 molecule)
- Slc43a1 (solute carrier family 43 member 1)
- Slc38a2 (solute carrier family 38, member 2)
- Taf7 (TATA-box binding protein associated factor 7)
- Slc25a15 (solute carrier family 25 member 15)
- Nfkbie (NFKB inhibitor epsilon)
- Slc7a5 (solute carrier family 7 member 5)
- Sfxn3 (sideroflexin 3)
- Lrrc8e (leucine rich repeat containing 8 VRAC subunit E)
- Slc7a12l1 (solute carrier family 7 (cationic amino acid transporter, y+ system), member 12 like 1)
- Slc7a2 (solute carrier family 7 member 2)
- Lrrc8a (leucine rich repeat containing 8 VRAC subunit A)
- Slc7a8 (solute carrier family 7 member 8)
- Slc6a8 (solute carrier family 6 member 8)
- Slc38a3 (solute carrier family 38, member 3)
- Myc (MYC proto-oncogene, bHLH transcription factor)
- Slc5a6 (solute carrier family 5 member 6)
- Slc6a13 (solute carrier family 6 member 13)
- Slc13a2 (solute carrier family 13 member 2)
- Abcd3 (ATP binding cassette subfamily D member 3)
- Slc25a1 (solute carrier family 25 member 1)
- Slc25a20 (solute carrier family 25 member 20)
- Slc1a1 (solute carrier family 1 member 1)
- Slc23a2 (solute carrier family 23 member 2)
- Gfap (glial fibrillary acidic protein)
- Slc23a1 (solute carrier family 23 member 1)
- Epm2a (EPM2A glucan phosphatase, laforin)
- Sfxn2 (sideroflexin 2)
- Slc27a5 (solute carrier family 27 member 5)
- Slc1a5 (solute carrier family 1 member 5)
- Slc1a7 (solute carrier family 1 member 7)
- Arl6ip5 (ARF like GTPase 6 interacting protein 5)
- Slc25a22 (solute carrier family 25 member 22)
- Slc15a4 (solute carrier family 15 member 4)
- Slc47a1 (solute carrier family 47 member 1)
- Slc25a35 (solute carrier family 25, member 35)
- Mpc1 (mitochondrial pyruvate carrier 1)
- Lrrc15 (leucine rich repeat containing 15)
- Abcc5 (ATP binding cassette subfamily C member 5)
- Slc19a1 (solute carrier family 19 member 1)
